B3GAT3 (Homo sapiens): relations recorded in MSigDB transcription factor motif sets

B3GAT3 has its expression controlled by ELK1; ETS1; GABPA; GABPB1; GABPB2; HOXA9; MEIS1; NF1; NKX2-1; SP1.